# positive regulation of signal transduction

Organism: Danio rerio
Source: Gene Ontology annotations
Aspect: biological process
Evidence codes: IEA electronic annotation

Any process that activates or increases the frequency, rate or extent of signal transduction.

Genes annotated directly: involved in, IEA (11):
arnt, arnt2, irs1, lims1, lims2, rnf220b, sbno1, scube1, si:ch211-284e13.4, si:ch73-335l21.1, vps35

Further genes annotated to more specific terms (292):
cd44a, abl1, fgf8a, alkal2b, robo4, otud5b, nrros, net1, zdhhc5a, ern2, tespa1, chuk, hcst, mrpl4, prr5l, csnk1db, kitb, trim33l, gpr37b, trim62.1, ror1, mrap, mios, rragcb, sp3a,
f2rl1.2, fcgbp, vangl2, si:dkey-65b12.6, nek7, shha, prkcbb, gli1, traf2b, twsg1b, csnk1g2a, brd4, lats2, kita, si:dkey-29b11.3, slc39a14, wnt7ba, setd7, tnfb, gpc5c, apela, traf3ip2l, fgfr1a, hsp90ab1, wnt7ab,
ppm1bb, abraa, grk5, b4galt5, flt4, si:ch211-218c6.8, rmp64, gpc3, shrprbck1r, fbxw7, arhgef3l, nfam1, fgf17, sharpin, ddr1, smcr8b, zdhhc1, ngly1, tll1, tirap, akap13b, shhb, cart1, sulf2b, rictora,
rnf25, pagr1, tnksb, card9, sp3b, shkbp1, ppp4cb, myd88, wnt5b, waca, prr5b, tm2d2, map2k6, vip, tmem198ab, fgfr3, extl3, csnk1g1, map3k7, fbxl15, hip1rb, sh3rf2, tek, ppm1aa, tnfrsf19,
slc38a9, pde8a, cart3, atp6ap2, sp8b, gpr37l1b, cibar1, wu:fc13h05, supt5h, aggf1, fam53b, ipo8, axin1, rspo3, lamtor3, dvl3a, c1qtnf13, rell1, eef1e1, shoc2, tpbg1b, itsn2b, arhgef49, fgf16, sall1a,
ntrk1, erbb3a, pdgfbb, nck1a, rspo1, hip1, tradd, taok2b, irak1, tab1, ddr2b, gid8b, nrarpa, fgfr1b, hwa, cpne1, wnt8a, pdgfc, ikbkb, ddx41, pde8b, si:ch211-191i18.4, il11a, edar, mrap2b,
nme3, mapk8b, lzts2a, tsc22d3, casr, grm1b, fgf19, alk, dstyk, paqr7b, caprin2, gpr137ba, asb11, lamtor4, tm2d1, si:ch211-158d24.4, bmp2k, tab2, otud5a, arhgef3, gadd45aa, nlk2, stmp1, adnpb, sfrp1a,
card14, ikbkg, lypd6, rragd, si:dkey-29h14.10, mib1, fgfr4, sp4, pik3cg, fbln2, fgfr2, nod1, nck1b, parp9, fgf8b, fgf1a, ninj1, loxl3a, zranb1b, irak1bp1, smurf2, zgc:172136, loxl3b, rictorb, gpr37l1a,
sp1, ndc80, ankrd6b, gapdh, tmem198aa, htt, ntrk3a, arrb2a, fadd, pja2, elapor2b, ptpn21, lbx2, ift88, si:ch73-383l1.1, gpr183a, si:rp71-17i16.5, spring1, il11b, sulf2a, pdgfrb, csnk1da, pdgfaa, sh3rf1, si:ch73-40a2.1,
si:ch1073-75o15.3, ppm1ab, crbn, nup62l, ddr2a, lamtor2, lamtor1, irak3, zdhhc5b, mavs, ryk, stambpl1, cd44b, atad5b, sp9, taok1b, smo, drc4, bcar3, nphp4, il7r, kcp, rnf185, si:dkey-6n21.12, ext2,
wdr59, rln3b, cemip2, sting1, tifa, ntrk3b, cds1, alkal1, fgf3, gdf6a, vipb, amer1, tmem216, lurap1l, aak1b, nrarpb, pim2, rnf111, ntrk2b, terf2ip, avpi1, trip12, fto, mtdhb, prr5a,
lmcd1, lgr4, garem1, gpr37a, igf1rb, angptl2b, rnf146, traf2a, vegfaa, seh1l, klhdc10, bcl10, wdr24, ppp1r8a, gid8a, gper1, c5ar1

Identifier: GO:0009967
Synonyms: up regulation of signal transduction; up-regulation of signal transduction; upregulation of signal transduction
Parent terms: is a regulation of signal transduction; is a positive regulation of cell communication; is a positive regulation of signaling; is a positive regulation of response to stimulus
Regulates: positively regulates signal transduction
Child terms with annotated genes: positive regulation of cytokine-mediated signaling pathway (6); positive regulation of platelet-derived growth factor receptor signaling pathway (2); positive regulation of Wnt signaling pathway (47); positive regulation of brain-derived neurotrophic factor receptor signaling pathway (1); positive regulation of lipopolysaccharide-mediated signaling pathway (1); positive regulation of fibroblast growth factor receptor signaling pathway (11); positive regulation of G protein-coupled receptor signaling pathway (5); positive regulation of Notch signaling pathway (9); positive regulation of smoothened signaling pathway (10); positive regulation of antigen receptor-mediated signaling pathway (2); positive regulation of pattern recognition receptor signaling pathway (10); positive regulation of transmembrane receptor protein serine/threonine kinase signaling pathway (20); positive regulation of vascular endothelial growth factor signaling pathway (1); positive regulation of ERBB signaling pathway (3); positive regulation of intracellular signal transduction (174); positive regulation of receptor signaling pathway via STAT (4); positive regulation of integrin-mediated signaling pathway (3); positive regulation of apoptotic signaling pathway (9)
